Organism: Mus musculus
Source: Enrichr library MGI Mammalian Phenotype 2017
Set type: genes associated with a phenotype

Genes (9):
- Picalm (phosphatidylinositol binding clathrin assembly protein)
- Ifng (interferon gamma)
- Polg (polymerase (DNA directed), gamma)
- Prkab1 (protein kinase, AMP-activated, beta 1 non-catalytic subunit)
- Dcc (DCC netrin 1 receptor)
- Tsc22d3 (TSC22 domain family, member 3)
- Lcn2 (lipocalin 2)
- Irf2bp2 (interferon regulatory factor 2 binding protein 2)
- Pklr (pyruvate kinase liver and red blood cell)

Gene list: MP:0011178 increased erythroblast number
